# Pyloric Stenosis, Hypertrophic

Organism: Homo sapiens
Source: DisGeNET, all sources
Class: Congenital Abnormality

Score 0.1 to 0.3 (12):
NOS1 EML4 BNIP1 LDLR SLMAP PCSK7 SIK3 CREBRF LINC01312 RPL7AP33 TARID LINC02006

Score below 0.1, mostly text-mined (14):
APOA1, AR, NKX2-5, FOXF1, MBNL1, MLN, RET, TGFA, TRPC6, UGT1A1, BARX1, MTA3, CAVIN1, IHPS5

UMLS: C0700639
